GO term: molecular carrier activity
Species: Dictyostelium discoideum
Database: Gene Ontology annotations
Description: Directly binding to a specific ion or molecule and delivering it either to an acceptor molecule or to a specific location.
Identifier: GO:0140104
Parent terms: is a molecular_function
Child terms with annotated genes: lipid carrier activity (54); metallochaperone activity (10); nucleocytoplasmic carrier activity (21); phosphopantetheine-dependent carrier activity (2); protein carrier activity (17)
Aspect: molecular function
Evidence codes: IBA biological aspect of ancestor

Genes annotated directly (1):
- DDB_G0283849 (hypothetical protein): enables, IBA

Further genes annotated to more specific terms (104):
- DDB_G0287815 (hypothetical protein)
- abcA10 (ABC transporter A family protein)
- DDB_G0282959 (P-type ATPase)
- DDB_G0291650 (importin subunit beta-3)
- DDB_G0293626 (DUF590 family protein)
- ctaA (hypothetical protein)
- DDB_G0289915 (hypothetical protein)
- DDB_G0269860 (hypothetical protein)
- DDB_G0286891 (P-type ATPase)
- atp9b (ATPase, class II, type 9B)
- DDB_G0275871 (phospholipid-translocating P-type ATPase family protein)
- vps13F (vacuolar protein sorting-associated protein 13 family protein)
- DDB_G0293606 (cellular retinaldehyde binding/alpha-tocopherol transport family protein)
- spt16 (FACT complex subunit SPT16)
- DDB_G0269380 (P-type ATPase)
- DDB_G0277993 (hypothetical protein)
- abcA9 (ABC transporter A family protein)
- abcA3 (ABC transporter A family protein)
- abcA1 (ABC transporter A family protein)
- vmp1 (TMEM49 family protein)
- abcA2 (ABC transporter A family protein)
- DDB_G0283745 (armadillo-like helical domain-containing protein)
- DDB_G0276657 (hypothetical protein)
- DDB_G0275795 (PH domain-containing protein)
- abcA6 (ABC transporter A family protein)
- DDB_G0275959 (cellular retinaldehyde-binding/triple function domain-containing protein)
- DDB_G0271086 (hypothetical protein)
- xpo6 (exportin 6)
- cox11 (cytochrome c oxidase assembly protein)
- ipo13A (importin 13)
- pitA (hypothetical protein)
- abcA4 (ABC transporter A family protein)
- osbH (oxysterol binding family protein, member 8)
- DDB_G0267752 (hypothetical protein)
- DDB_G0281521 (AAA ATPase domain-containing protein)
- npcA (Niemann-Pick C type protein)
- DDB_G0272318 (hypothetical protein)
- DDB_G0286679 (hypothetical protein)
- abcA5 (ABC transporter A family protein)
- atg9 (autophagy protein 9)
- slmo (slowmo family protein)
- mmgt (TMEM32 family protein)
- DDB_G0278973 (hypothetical protein)
- tnpo (hypothetical protein)
- DDB_G0268048 (UPF0172 protein)
- DDB_G0291838 (hypothetical protein)
- xpo1 (chromosome region maintenance protein 1)
- DDB_G0281815 (DUF410 family protein)
- xpo5 (armadillo-like helical domain-containing protein)
- xpo4 (exportin 4)
- ccs (copper chaperone for superoxide dismutase)
- nubpl (Mrp/NBP35 family protein)
- ipo13B (importin 13)
- DDB_G0274775 (hypothetical protein)
- DDB_G0281401 (P-type ATPase)
- DDB_G0281747 (OPI10 family protein)
- DDB_G0288831 (hypothetical protein)
- DDB_G0292622 (hypothetical protein)
- DDB_G0275535 (phospholipid-translocating P-type ATPase family protein)
- DDB_G0279693 (hypothetical protein)
- DDB_G0281589 (COBW domain-containing protein)
- fxn (hypothetical protein)
- pitC (phosphatidylinositol transfer protein)
- vps13A (vacuolar protein sorting-associated protein 13 family protein)
- DDB_G0283973 (hypothetical protein)
- ipo4 (importin 4)
- tmem93 (DUF786 family protein)
- ndufab1 (NADH dehydrogenase ubiquinone 1, alpha/beta subcomplex)
- vps13E (vacuolar protein sorting-associated protein 13 family protein)
- nubp2 (nucleotide binding protein 2)
- DDB_G0276541 (P-type ATPase)
- rsc5 (cellular retinaldehyde-binding/triple function domain-containing protein)
- phlp1 (phosducin-like protein)
- DDB_G0276375 (phospholipid-translocating P-type ATPase family protein)
- DDB_G0278461 (hypothetical protein)
- DDB_G0267942 (GRAM domain-containing protein)
- DDB_G0273595 (hypothetical protein)
- cnrP (importin 9)
- abcA8 (ABC transporter A family protein)
- DDB_G0275287 (hypothetical protein)
- DDB_G0272406 (hypothetical protein)
- pitB (hypothetical protein)
- tipC (hypothetical protein)
- abcA7 (ABC transporter A family protein)
- DDB_G0285329 (nucleotide binding protein 1-like protein)
- nubp1 (nucleotide binding protein 1)
- DDB_G0277149 (hypothetical protein)
- DDB_G0268704 (hypothetical protein)
- DDB_G0276243 (hypothetical protein)
- DDB_G0290301 (hypothetical protein)
- DDB_G0268384 (hypothetical protein)
- tmem111 (DUF850 family protein)
- DDB_G0272144 (hypothetical protein)
- pitD (phosphatidylinositol transfer protein)
- DDB_G0292832 (hypothetical protein)
- vps13D (vacuolar protein sorting-associated protein 13 family protein)
- vps13B (hypothetical protein)
- xpo7 (RAN binding protein 16)
- abcA11 (ABC transporter A family protein)
- oxaB (hypothetical protein)
- oxaA (hypothetical protein)
- DDB_G0293512 (hypothetical protein)
- atox1 (copper transport protein)
- DDB_G0273149 (hypothetical protein)
